Disease: peroxisome biogenesis disorder 8B
Species: Homo sapiens
Database: GenCC gene-disease validity submissions
Identifier: MONDO:0013943

Genes (1):
- PEX16 (peroxisomal biogenesis factor 16): moderate (autosomal recessive, Ambry Genetics); strong (autosomal recessive, Labcorp Genetics (formerly Invitae)) PMID:9837814 PMID:11890679; definitive (autosomal recessive, G2P)
